Organism: Mus musculus
Source: Enrichr library ChEA 2022
Set type: target genes near binding peaks of a transcription factor in ChIP experiments
Resource: https://maayanlab.cloud/chea3/

Genes (658):
Abca12, Abi2, Abl2, Acadl, Acbd6, Actr1b, Actr3, Adam23, Adcy10, Adhfe1, Aff3, Agap1, Agfg1, Ahctf1, Aim2, Akt3, Alpi, Als2, Angptl1, Ankar, Ankrd23, Ankrd39, Ankrd44, Ankrd45, Ankzf1,
Ano7, Aox1, Ap1s3, Apcs, Apobec4, Arfgef1, Arhgef4, Arid5a, Arl4c, Armc9, Arpc2, Asb1, Asb18, Asnsd1, Astn1, Atf6, Atg16l1, Atic, Atp1b1, Atp2b4, Atp6v1g3, Atp6v1h, Avpr1b, B3galt2, B3gat2,
B3gnt7, Bag2, Bard1, Bcl2, Bend6, Bivm, Bmpr2, Bok, Boll, Btg2, Bzw1, C1ql2, Cab39, Cacna1e, Cacna1s, Cacybp, Capn2, Capn8, Carf, Casp8, Ccdc121, Ccdc150, Ccdc93, Ccl20, Ccnt2,
Ccnyl1, Cd247, Cd28, Cd55, Cd84, Cdc42bpa, Cdc73, Cdh19, Cdh20, Cdh7, Cdk15, Cdk18, Cdk5r2, Cep350, Cfc1, Cfh, Cfhr1, Cflar, Chi3l1, Chit1, Chpf, Chrnd, Chrng, Chst10, Clasp1,
Clk1, Cnga3, Cnih3, Cnnm3, Cnnm4, Cnst, Cntn2, Col19a1, Col3a1, Col4a3, Col4a4, Col5a2, Col9a1, Cops5, Cops7b, Cops8, Coq10b, Cox5b, Cpa6, Cps1, Crb1, Creb1, Creg2, Crispld1, Cryba2,
Cryga, Crygc, Cspp1, Csrp1, Ctdsp1, Ctla4, Cul3, Cxcr1, Cxcr2, Cxcr4, Cyp20a1, Cyp27a1, D2hgdh, Dbi, Dcaf6, Dcaf8, Ddr2, Ddx18, Degs1, Dennd1b, Des, Dgkd, Dhx9, Dis3l2, Crp,
Dner, Dnm3, Dnpep, Dock10, Dpp10, Dpt, Drc8, Dsel, Dst, Dusp10, Dytn, Edem3, Efhc1, Efhd1, Eif2d, Eif4e2, Eif5b, Elf3, En1, Enah, Epha4, Erbb4, Ercc5, Espnl, Esrrg,
Exo1, Eya1, F13b, F5, Fam117b, Fam124b, Fam135a, Fam163a, Fam168b, Fam174a, Fam178b, Fam20b, Fam72a, Fam78b, Farp2, Farsb, Fastkd2, Fbxo28, Fbxo36, Fcamr, Fev, Fhl2, Fmn2, Fmo3, Fmo4,
Fmod, Fn1, Fzd5, Fzd7, Gal3st2, Gbx2, Gdap1, Rgs16, Gigyf2, Gin1, Gli2, Glrx2, Gls, Glul, Gmppa, Gorab, Gpatch2, Gpbar1, Gpc1, Gpr161, Gpr25, Gpr35, Gpr37l1, Gpr39, Gpr45,
Gpr52, Gpr55, Grem2, Gsta3, Gtf3c3, Gulp1, Hdac4, Hdlbp, Hecw2, Hibch, Hlx, Hmcn1, Hs6st1, Hsd17b7, Hsfy2, Hspd1, Hspe1, Htr2b, Ica1l, Icos, Idh1, Ier5, Ift54, Igfbp2, Igfbp5,
Ihh, Ikbke, Ikzf2, Il10, Il17a, Il17f, Il18r1, Il18rap, Il19, Il1r1, Il1r2, Il1rl1, Il1rl2, Ildr2, Imp4, Inhbb, Ino80d, Inpp1, Inpp4a, Inpp5d, Insig2, Ipo9, Irs1, Itm2c, Ivns1abp,
Jph1, Kcnb2, Kcne4, Kcnj13, Kcnq5, Kcnt2, Kctd18, Kctd3, Kdm5b, Kdsr, Khdrbs2, Kif14, Kif1a, Kif21b, Kif26b, Kifap3, Klf7, Klhdc8a, Lactb2, Lamc1, Lamc2, Lancl1, Lbr, Lct, Lgr6,
Lgsn, Lhx4, Lhx9, Lipt1, Lman2l, Lmbrd1, Lmx1a, Lonrf2, Lrrc52, Lrrfip1, Lrrn2, Ly96, Lyg1, Lyg2, Lypd1, Lypla1, Lyplal1, Map4k4, Mapkapk2, Marco, Mark1, Mars2, Mcm3, Mdh1b, Mdm4,
Mettl13, Mff, Mfsd6, Mgat4a, Mgat5, Mitd1, Mlph, Mogat1, Mpp4, Mpzl1, Mreg, Mrpl15, Mrpl30, Mrpl44, Mrps9, Msc, Mstn, Mybl1, Myl1, Myo1b, Myoc, Nab1, Nav1, Nbeal1, Ncf2,
Nck2, Nckap5, Ncoa2, Ndufa10, Ndufb3, Ndufs1, Nek7, Neu2, Neurl3, Nfasc, Ngef, Nhej1, Nif3l1, Nme7, Nmnat2, Nms, Nop58, Nos1ap, Npas2, Npbwr1, Nphs2, Npl, Nppc, Nr5a2, Nrp2,
Nuf2, Obsl1, Ogfrl1, Olfml2b, Oprk1, Optc, Ormdl1, Osgepl1, Otos, Pam, Pappa2, Paqr8, Pard3b, Pax3, Pbx1, Pcmtd1, Pdc, Pdcd1, Pdcl3, Pecr, Per2, Pex19, Pgap1, Phf3, Phlpp1,
Pi15, Pid1, Pigc, Pigm, Pign, Pik3c2b, Pikfyve, Pkhd1, Pkp1, Pla2g4a, Plcd4, Plcl1, Pld5, Plekha6, Plekhb2, Plekhm3, Pm20d1, Pms1, Pnkd, Pogk, Pou2f1, Pou3f3, Ppfia4, Ppil3, Ppip5k2,
Ppp1r12b, Ppp1r15b, Prdm14, Prdx6, Prelp, Prex2, Prg4, Prim2, Prkag3, Prlh, Prrx1, Psmd1, Ptgs2, Pth2r, Ptma, Ptp4a1, Ptpn18, Ptpn4, Ptprc, Tns1, Qsox1, R3hdm1, Rab17, Rab23, Rab3gap1,
Rab3gap2, Rabgap1l, Ralb, Ralgps2, Ramp1, Raph1, Rassf5, Rb1cc1, Rbbp5, Rbm44, Rc3h1, Rdh10, Resp18, Rev1, Rftn2, Rfx8, Rgl1, Rgs1, Rgs13, Rgs18, Rgs2, Rgs20, Rgs4, Rgs5, Rgs7,
Rgs8, Rhbdd1, Rims1, Rnasel, Rnf149, Rnf152, Sag, Rp1, Rpe, Rpl31, Rpl37a, Rpl7, Rrp15, Rrs1, Rufy4, Rxrg, Satb2, Sccpdh, Scg2, Scly, Sctr, Scyl3, Sdccag8, Sec16b, Sema4c,
Serpinb10, Serpinb11, Serpinb12, Serpinb13, Serpinb2, Serpinb5, Serpinb7, Serpinb8, Serpinc1, Serpine2, Sf3b1, Sgk3, Sgpp2, Sh3bp4, Shisa4, Slamf6, Slc16a14, Slc19a2, Slc19a3, Slc26a9, Slc30a10, Slc35f5, Slc39a10, Slc40a1, Slc45a3,
Slc4a3, Slc67a2, Slc9a2, Slc9a4, Slco4c1, Slco5a1, Smap1, Smarcal1, Smg7, Smyd3, Sned1, Snrpe, Sntg1, Soat1, Sox13, Sox17, Sp100, Sp110, Sp140, Spag16, Spata17, Spata3, Spats2l, Speg, Sphkap,
Spp2, Srgap2, Srp9, St18, St8sia4, Stat1, Stat4, Stau2, Steap3, Stk11ip, Stk17b, Stk25, Stk36, Stradb, Stx6, Sulf1, Sumo1, Susd4, Syt2, Tada1, Tbc1d8, Tbx19, Tcea1, Tdrd5, Terf1,
Tgfb2, Tgfbrap1, Thsd7b, Tiprl, Tlr5, Tm4sf20, Tmbim1, Tmcc2, Tmeff2, Tmem131, Tmem14a, Tmem163, Tmem169, Tmem177, Tmem182, Tmem185b, Tmem37, Tmem70, Tmem9, Tnfrsf11a, Tnfsf18, Tnfsf4, Tnn, Tnnt2, Tnp1,
Tnr, Tor1aip1, Tor3a, Tpp2, Tpr, Trak2, Tram1, Tram2, Trip12, Trpa1, Trpm8, Tsen15, Tsga10, Tsn, Ttll4, Tuba4a, Twist2, Txndc9, Uap1, Ube2f, Ube2t, Ube2w, Ubxn4, Uchl5, Uck2,
Uggt1, Ugt1a10, Ugt1a5, Unc50, Unc80, Ush2a, Usp37, Usp40, Uxs1, Vangl2, Vcpip1, Vil1, Vma22, Vps4b, Vwc2l, Wdfy1, Wdr12, Wdr64, Wdr75, Wnt10a, Wnt6, Xcl1, Xkr4, Xkr9, Xpr1,
Xrcc5, Zap70, Zbed6, Zbtb41, Zcchc2, Zdbf2, Zfand2b, Zranb3

Gene list: SUZ12 27294783 Chip-Seq NPCs Mouse
Study: PMID:27294783
